Structure: eye (part 1 of 7)
Species: Mus musculus
Database: Alliance of Genome Resources curated wild-type expression
Identifier: EMAPA:16198
Parent terms: is a sensory organ; part of head; part of visual system
Child terms with annotated genes: optic sulcus (7); optic eminence (18); optic pit (22); optic vesicle (150); lens placode (72); eye mesenchyme (149); optic cup (267); optic stalk (143); lens pit (121); eye surface ectoderm (29); cornea (628); lens vesicle (271); perioptic mesenchyme (95); retina (4953); hyaloid cavity (72); optic chiasma (52); eyelid (197); lens (1170); extrinsic ocular pre-muscle mass (17); conjunctival sac (73); intrinsic ocular muscle (1); sclera (74); optic choroid (54); presumptive iris (19); eye gland (410); eye muscle (177); eye surface region (198); lacrimal gland bud (8); uvea (189); eye epithelium (1013); eye neural ectoderm (17); eye anterior segment (1530); eye posterior segment (4959); aqueous drainage system (1); canthus (1); eye chamber (22); corneo-scleral junction (3); lens primordium (336); eye vasculature (25)
Aspect: anatomical structure
Further genes annotated only to more specific terms: 3246

Genes expressed here (3485):
- 1700012B09Rik: (TS28, RT-PCR) PMID:27914912; (TS28, RT-PCR) PMID:28666954; 1 more
- 1700024G13Rik: (TS28, RT-PCR) PMID:27914912
- 1700088E04Rik: (TS28, knock-in reporter) PMID:24194600
- 2210408I21Rik: (TS28, knock-in reporter) PMID:24194600
- 2610028H24Rik: (TS28, RT-PCR) PMID:12466854
- 4930563E22Rik: (TS28, knock-in reporter) PMID:24194600
- 4933427D14Rik: (TS28, knock-in reporter) PMID:24194600
- 9130024F11Rik (RIKEN cDNA 9130024F11 gene): (TS22, RNA in situ) PMID:14681479
- Aacs: (TS22, RNA in situ) PMID:14681479
- Aadac: (TS22, RNA in situ) PMID:14681479
- Abat: (TS22, RNA in situ) PMID:14681479
- Abca1: (TS28, northern) PMID:15319426
- Abca8b: (TS28, knock-in reporter) PMID:24194600
- Abcb1a: (TS28, RT-PCR)
- Abcc12 (ATP-binding cassette, sub-family C member 12): (TS28, RT-PCR) PMID:12801629
- Abcc4: (TS22, RNA in situ) PMID:14681479
- Abcc5: (TS22, RNA in situ) PMID:14681479
- Abcd2: (TS22, RNA in situ) PMID:14681479
- Abcd3: (TS22, RNA in situ) PMID:14681479
- Abcf1: (TS19, knock-in reporter) PMID:28542262; (TS28, knock-in reporter) PMID:28542262
- Abcf2: (TS22, RNA in situ) PMID:14681479
- Abcg1: (TS28, RT-PCR) PMID:12466854; (TS28, RT-PCR); 2 more
- Abcg2: (TS28, knock-in reporter) PMID:24194600
- Abcg4: (TS28, RT-PCR) PMID:12137944; (TS22, RNA in situ) PMID:14681479
- Abi1: (TS28, RT-PCR)
- Abracl: (TS22, RNA in situ) PMID:14681479
- Acaa1a: (TS22, RNA in situ) PMID:14681479
- Acaa2: (TS22, RNA in situ) PMID:14681479
- Acaca: (TS22, RNA in situ) PMID:14681479
- Acad8: (TS22, RNA in situ) PMID:14681479
- Acad9: (TS22, RNA in situ) PMID:14681479
- Acadm: (TS22, RNA in situ) PMID:14681479
- Acadsb: (TS22, RNA in situ) PMID:14681479
- Acap1: (TS28, knock-in reporter) PMID:24194600
- Acat2: (TS22, RNA in situ) PMID:14681479
- Ace: (TS28, RT-PCR)
- Ache (acetylcholinesterase): (TS22, RNA in situ) PMID:14681479; (TS28, RT-PCR)
- Ackr4: (TS28, RT-PCR)
- Acly: (TS22, RNA in situ) PMID:14681479
- Aco1: (TS28, RT-PCR) PMID:23135277; (TS22, RNA in situ) PMID:14681479
- Aco2: (TS22, RNA in situ) PMID:14681479
- Acot1: (TS22, RNA in situ) PMID:14681479
- Acot2: (TS22, RNA in situ) PMID:14681479
- Acot7: (TS22, RNA in situ) PMID:14681479
- Acox1: (TS22, RNA in situ) PMID:14681479
- Acp1: (TS22, RNA in situ) PMID:14681479
- Acsl1: (TS22, RNA in situ) PMID:14681479
- Acsl3: (TS22, RNA in situ) PMID:14681479
- Acsl4: (TS22, RNA in situ) PMID:14681479
- Acsl5: (TS28, knock-in reporter) PMID:24194600
- Acsl6: (TS22, RNA in situ) PMID:14681479
- Acsm2: (TS28, knock-in reporter) PMID:24194600
- Acss2 (acyl-CoA synthetase short-chain family member 2): (TS22, RNA in situ) PMID:14681479
- Acta1: (TS28, RT-PCR)
- Actc1: (TS22, RNA in situ) PMID:14681479
- Actg1: (TS28, knock-in reporter) PMID:24194600
- Actr10: (TS22, RNA in situ) PMID:14681479
- Acvr1: (TS18, immunohistochemistry) PMID:10704880; (TS28, knock-in reporter) PMID:24194600; 1 more
- Acvr2a: (TS28, knock-in reporter) PMID:24194600; (TS21, RNA in situ) PMID:7821227
- Acvr2b: (TS21, RNA in situ) PMID:7821227; (TS20, RNA in situ) PMID:7821227
- Acvrl1: (TS28, RT-PCR)
- Ada: (TS28, RT-PCR)
- Adam11: (TS28, knock-in reporter) PMID:24194600
- Adam2 (a disintegrin and metallopeptidase domain 2): (TS28, RT-PCR)
- Adam21: (TS28, RT-PCR)
- Adam23: (TS27, RT-PCR) PMID:24589776; (TS28, RT-PCR) PMID:24589776
- Adamts1: (TS21, RNA in situ) PMID:12049787; (TS22, RNA in situ) PMID:14681479; 1 more
- Adamts10: (TS20, knock-in reporter) PMID:30201140
- Adamts15: (TS28, knock-in reporter) PMID:24194600
- Adamts17: (TS22, immunohistochemistry) PMID:19836009
- Adamts18: (TS23, RNA in situ) PMID:35240198; (TS28, knock-in reporter) PMID:24194600; 2 more
- Adamts4: (TS28, RT-PCR)
- Adamts5: (TS22, RNA in situ) PMID:12466854; (TS22, RNA in situ) PMID:14681479; 3 more
- Adamts9: (TS27, RNA in situ) PMID:27687499
- Adamtsl2 (ADAMTS-like 2): (TS26, western) PMID:29758265
- Adamtsl5: (TS24, immunohistochemistry) PMID:23010571; (TS24, RNA in situ) PMID:23010571
- Adar: (TS22, RNA in situ) PMID:14681479; (TS28, knock-in reporter) PMID:24194600
- Adarb1 (adenosine deaminase, RNA-specific, B1): (TS28, RT-PCR) PMID:12466854; (TS17, RNA in situ) PMID:12466854
- Adarb2 (adenosine deaminase, RNA-specific, B2): (TS22, RNA in situ) PMID:14681479
- Adat1: (TS22, RNA in situ) PMID:14681479
- Adck2: (TS28, knock-in reporter) PMID:24194600
- Adcy1: (TS22, RNA in situ) PMID:14681479; (TS28, knock-in reporter) PMID:24194600
- Adcy2: (TS22, RNA in situ) PMID:14681479
- Adcy3: (TS28, RT-PCR); (TS22, RNA in situ) PMID:14681479
- Adcy4: (TS28, RT-PCR)
- Adcy5: (TS22, RNA in situ) PMID:14681479; (TS28, RT-PCR)
- Adcy6: (TS28, knock-in reporter) PMID:24194600
- Adcy7: (TS28, RT-PCR)
- Adcy8: (TS22, RNA in situ) PMID:14681479
- Adcy9: (TS22, RNA in situ) PMID:14681479
- Adgra1: (TS28, knock-in reporter) PMID:24194600
- Adgrb2: (TS28, knock-in reporter) PMID:24194600
- Adgrd1: (TS28, RT-PCR) PMID:31202927
- Adgre1: (TS23, immunohistochemistry) PMID:17277743
- Adgre5: (TS28, RT-PCR)
- Adgrv1: (TS28, knock-in reporter) PMID:24194600
- Adh5: (TS22, RNA in situ) PMID:14681479
- Adh7: (TS21, RNA in situ) PMID:16047160
- Adipor1: (TS28, RT-PCR); (TS28, knock-in reporter) PMID:24194600
- Adipor2: (TS28, knock-in reporter) PMID:24194600; (TS28, RT-PCR)
- Adissp: (TS28, knock-in reporter) PMID:24194600
- Adk: (TS22, RNA in situ) PMID:14681479; (TS28, RT-PCR)
- Adora1: (TS28, RT-PCR); (TS28, knock-in reporter) PMID:24194600
- Adora2b: (TS28, RT-PCR)
- Adra2a: (TS28, knock-in reporter) PMID:24194600
- Adrb1: (TS28, RT-PCR)
- Adsl: (TS22, RNA in situ) PMID:14681479
- Afap1l2: (TS28, knock-in reporter) PMID:24194600
- Aff3: (TS22, RNA in situ) PMID:14681479
- Aff4: (TS22, RNA in situ) PMID:14681479
- Ager: (TS28, RT-PCR)
- Agk: (TS22, RNA in situ) PMID:14681479
- Agl: (TS22, RNA in situ) PMID:14681479
- Agpat1: (TS28, knock-in reporter) PMID:24194600
- Agpat3: (TS17, RNA in situ) PMID:12466854; (TS28, RT-PCR) PMID:12466854
- Agpat5: (TS22, RNA in situ) PMID:14681479
- Agr2: (TS21, RT-PCR) PMID:30802441
- Agtr2: (TS16, RNA in situ) PMID:24288149; (TS14, RNA in situ) PMID:24288149; 4 more
- Agtrap: (TS28, RT-PCR) PMID:27914912
- Ahctf1: (TS22, RNA in situ) PMID:11952839
- Ahcy: (TS22, RNA in situ) PMID:14681479
- Ahnak: (TS28, knock-in reporter) PMID:24194600
- Ahr: (TS19, immunohistochemistry) PMID:8589437
- AI606473: (TS22, RNA in situ) PMID:14681479
- Aimp1: (TS19, RNA in situ) PMID:9770485; (TS18, RNA in situ) PMID:10878614
- Aire: (TS22, RNA in situ) PMID:14681479; (TS22, RNA in situ) PMID:12466854
- Ajap1: (TS28, knock-in reporter) PMID:24194600
- Ak2: (TS22, RNA in situ) PMID:14681479; (TS28, RT-PCR)
- Ak3 (adenylate kinase 3): (TS22, RNA in situ) PMID:14681479
- Ak4: (TS22, RNA in situ) PMID:14681479
- Akap10: (TS28, knock-in reporter) PMID:24194600
- Akap11: (TS28, knock-in reporter) PMID:24194600
- Akap8: (TS22, RNA in situ) PMID:14681479
- Akna: (TS22, RNA in situ) PMID:14681479
- Akr1a1: (TS22, RNA in situ) PMID:14681479
- Akt1: (TS28, RT-PCR)
- Alas2: (TS28, RT-PCR)
- Aldh18a1: (TS22, RNA in situ) PMID:14681479
- Aldh1a1: (TS24, RNA in situ) PMID:19449303; (TS24, immunohistochemistry) PMID:1425331; 8 more
- Aldh1a2: (TS22, RNA in situ) PMID:9106168; (TS22, RNA in situ) PMID:14681479; 1 more
- Aldh1a3: (TS16, RNA in situ) PMID:10906479; (TS24, northern) PMID:10906479; 13 more
- Aldh1l1: (TS22, RNA in situ) PMID:14681479
- Aldh3a1: (TS28, knock-in reporter) PMID:24194600
- Aldh7a1 (aldehyde dehydrogenase family 7, member A1): (TS22, RNA in situ) PMID:14681479
- Aldh9a1: (TS22, RNA in situ) PMID:14681479
- Aldoa: (TS22, RNA in situ) PMID:14681479; (TS28, knock-in reporter) PMID:24194600
- Aldoc: (TS22, RNA in situ) PMID:14681479; (TS28, knock-in reporter) PMID:24194600
- Alg11 (ALG11 alpha-1,2-mannosyltransferase): (TS28, knock-in reporter) PMID:24194600
- Alg2: (TS22, RNA in situ) PMID:14681479; (TS28, knock-in reporter) PMID:24194600
- Alk: (TS17, immunohistochemistry) PMID:16458083
- Alkbh1: (TS28, RT-PCR) PMID:21072209
- Alms1: (TS28, RT-PCR) PMID:16000322
- Alx1: (TS17, RNA in situ) PMID:30786278
- Alx3: (TS17, RNA in situ) PMID:20059953; (TS22, RNA in situ) PMID:14681479; 2 more
- Alx4: (TS23, RNA in situ) PMID:21267068; (TS17, RNA in situ) PMID:30786278; 1 more
- Alyref: (TS17, RNA in situ) PMID:20059953; (TS17, RNA in situ) PMID:24146773; 2 more
- Amd1: (TS22, RNA in situ) PMID:14681479
- Amd2: (TS22, RNA in situ) PMID:14681479
- Amelx (amelogenin, X-linked): (TS22, immunohistochemistry) PMID:19097165
- Amigo1: (TS28, knock-in reporter) PMID:24194600
- Amy: (TS28, RT-PCR)
- Anapc15: (TS28, knock-in reporter) PMID:24194600
- Ang: (TS28, knock-in reporter) PMID:24194600
- Ank2: (TS15, RNA in situ) PMID:20059953; (TS17, RNA in situ) PMID:20059953; 1 more
- Ankef1: (TS19, RNA in situ) PMID:20059953
- Ankfy1: (TS28, knock-in reporter) PMID:24194600
- Ankib1: (TS28, knock-in reporter) PMID:24194600
- Ankk1: (TS28, RT-PCR) PMID:19853839
- Ankrd10: (TS19, RNA in situ) PMID:20059953
- Ankrd22: (TS19, RNA in situ) PMID:20059953; (TS17, RNA in situ) PMID:20059953
- Ano1: (TS21, RNA in situ) PMID:19059364; (TS20, RNA in situ) PMID:19059364; 2 more
- Ano6: (TS28, RT-PCR) PMID:22936354
- Anp32a: (TS22, RNA in situ) PMID:14681479
- Anp32b: (TS28, RT-PCR) PMID:17540781
- Anpep: (TS22, RNA in situ) PMID:14681479
- Antkmt: (TS28, knock-in reporter) PMID:24194600
- Anxa5: (TS28, RT-PCR)
- Anxa8: (TS28, northern) PMID:17082908
- Ap1g1: (TS28, knock-in reporter) PMID:24194600
- Ap1m1: (TS27, RNA in situ) PMID:11591131
- Ap1m2: (TS27, RNA in situ) PMID:11591131
- Ap2b1: (TS22, RNA in situ) PMID:14681479
- Ap2m1: (TS22, RNA in situ) PMID:14681479
- Ap3s2 (adaptor-related protein complex 3, sigma 2 subunit): (TS28, knock-in reporter) PMID:24194600
- Ap4e1: (TS28, knock-in reporter) PMID:24194600; (TS20, knock-in reporter) PMID:24194600
- Apba2: (TS22, RNA in situ) PMID:14681479
- Apbb1: (TS22, RNA in situ) PMID:14681479
- Apbb2: (TS28, knock-in reporter) PMID:24194600
- Apc (APC, WNT signaling pathway regulator): (TS28, RT-PCR)
- Apobec3: (TS22, RNA in situ) PMID:14681479
- Apoe: (TS28, RT-PCR); (TS22, RNA in situ) PMID:14681479
- App (amyloid beta precursor protein): (TS17, RNA in situ) PMID:12466854; (TS22, RNA in situ) PMID:14681479; 2 more
- Aprt: (TS22, RNA in situ) PMID:14681479
- Aptx: (TS28, knock-in reporter) PMID:24194600
- Aqp1: (TS28, knock-in reporter) PMID:24194600; (TS25, RT-PCR) PMID:17377981; 1 more
- Aqp11 (aquaporin 11): (TS28, knock-in reporter) PMID:24194600
- Aqp4: (TS28, RT-PCR)
- Arap1: (TS28, knock-in reporter) PMID:24194600
- Arf3: (TS22, RNA in situ) PMID:14681479
- Arg1: (TS22, RNA in situ) PMID:14681479; (TS28, RT-PCR)
- Arg2: (TS22, RNA in situ) PMID:14681479
- Arglu1: (TS28, RT-PCR) PMID:30698747
- Arhgap11a (Rho GTPase activating protein 11A): (TS22, RNA in situ) PMID:14681479
- Arhgap35: (TS23, RNA in situ) PMID:11044403; (TS14, RNA in situ) PMID:11044403
- Arhgap5: (TS22, RNA in situ) PMID:14681479
- Arhgef10: (TS13, RNA in situ) PMID:14508709; (TS28, knock-in reporter) PMID:24194600
- Arhgef12: (TS28, knock-in reporter) PMID:24194600
- Arid1a: (TS22, RNA in situ) PMID:14681479
- Arid1b: (TS17, RNA in situ) PMID:21647563; (TS22, RNA in situ) PMID:14681479
- Arid3a: (TS17, RNA in situ) PMID:20059953; (TS17, RNA in situ) PMID:24146773; 3 more
- Arih2: (TS28, knock-in reporter) PMID:24194600
- Arl6: (TS28, RT-PCR) PMID:20333246
- Armcx1: (TS28, RT-PCR) PMID:17540781
- Arnt: (TS27, RNA in situ) PMID:12502753; (TS25, RNA in situ) PMID:12502753; 2 more
- Arnt2: (TS27, RNA in situ) PMID:12502753; (TS23, RNA in situ) PMID:12502753; 2 more
- Arpc5l: (TS28, knock-in reporter) PMID:24194600
- Arrb2: (TS28, knock-in reporter) PMID:24194600
- Art1: (TS22, RNA in situ) PMID:14681479; (TS28, RT-PCR)
- Art4: (TS22, RNA in situ) PMID:14681479
- Arx: (TS22, RNA in situ) PMID:14681479
- Asah1 (N-acylsphingosine amidohydrolase 1): (TS22, RNA in situ) PMID:14681479
- Ascl1: (TS17, RNA in situ) PMID:8217843; (TS22, RNA in situ) PMID:14681479
- Asic4: (TS28, knock-in reporter) PMID:24194600
- Asl: (TS22, RNA in situ) PMID:14681479
- Aspa: (TS22, RNA in situ) PMID:14681479
- Asph (aspartate-beta-hydroxylase): (TS20, RNA in situ) PMID:24768550; (TS19, RNA in situ) PMID:24768550
- Aspn: (TS23, RNA in situ) PMID:11152695
- Ass1 (argininosuccinate synthetase 1): (TS22, RNA in situ) PMID:14681479
- Astn2: (TS28, western) PMID:20573900
- Asxl1: (TS26, RT-PCR) PMID:40766969; (TS22, RT-PCR) PMID:40766969; 4 more
- Atad2: (TS28, RT-PCR) PMID:20581866
- Ate1: (TS17, knock-in reporter) PMID:12098698; (TS15, knock-in reporter) PMID:12098698
- Atf2: (TS28, knock-in reporter) PMID:24194600; (TS19, RNA in situ) PMID:20059953
- Atf3: (TS28, RT-PCR)
- Atf4: (TS28, western) PMID:19906842; (TS19, RNA in situ) PMID:11806972
- Atf5: (TS22, RNA in situ) PMID:14681479
- Atf6b (activating transcription factor 6 beta): (TS28, knock-in reporter) PMID:24194600
- Atg13: (TS28, knock-in reporter) PMID:24194600
- Atg3: (TS28, knock-in reporter) PMID:24194600
- Atm: (TS22, RNA in situ) PMID:14681479
- Atn1: (TS28, knock-in reporter) PMID:24194600
- Atoh7: (TS22, RNA in situ) PMID:14681479; (TS22, RT-PCR) PMID:21441919
- Atoh8: (TS17, RNA in situ) PMID:25578518; (TS20, knock-in reporter) PMID:23836893; 1 more
- Atp13a2: (TS28, knock-in reporter) PMID:24194600
- Atp1a1: (TS22, RNA in situ) PMID:14681479
- Atp1a2: (TS22, RNA in situ) PMID:14681479
- Atp1a3: (TS17, RNA in situ) PMID:8203495
- Atp1b3: (TS22, RNA in situ) PMID:14681479
- Atp2a2: (TS28, knock-in reporter) PMID:24194600
- Atp2b1: (TS22, RNA in situ) PMID:14681479
- Atp2b3: (TS22, RNA in situ) PMID:14681479
- Atp5f1a: (TS22, RNA in situ) PMID:14681479
- Atp5f1b (ATP synthase F1 subunit beta): (TS22, RNA in situ) PMID:14681479
- Atp5f1c: (TS22, RNA in situ) PMID:14681479
- Atp5f1d (ATP synthase F1 subunit delta): (TS22, RNA in situ) PMID:14681479
- Atp5mc2 (ATP synthase membrane subunit c locus 2): (TS22, RNA in situ) PMID:14681479
- Atp5mc3: (TS22, RNA in situ) PMID:14681479
- Atp5mg (ATP synthase membrane subunit g): (TS22, RNA in situ) PMID:14681479
- Atp5mk: (TS28, knock-in reporter) PMID:24194600
- Atp5pb: (TS22, RNA in situ) PMID:14681479
- Atp5pd: (TS22, RNA in situ) PMID:14681479
- Atp5pf (ATP synthase peripheral stalk subunit F6): (TS28, RT-PCR) PMID:12466854; (TS22, RNA in situ) PMID:14681479; 2 more
- Atp5po: (TS28, knock-in reporter) PMID:24194600; (TS22, RNA in situ) PMID:12466854; 2 more
- Atp6ap1: (TS22, RNA in situ) PMID:14681479
- Atp6v0a1: (TS22, RNA in situ) PMID:14681479
- Atp6v0c: (TS22, RNA in situ) PMID:14681479
- Atp6v0d1: (TS28, RT-PCR)
- Atp6v0e2: (TS22, RNA in situ) PMID:14681479
- Atp6v1a: (TS22, RNA in situ) PMID:14681479
- Atp6v1b2: (TS22, RNA in situ) PMID:14681479
- Atp6v1c1: (TS22, RNA in situ) PMID:14681479
- Atp6v1d: (TS22, RNA in situ) PMID:14681479
- Atp6v1e1: (TS22, RNA in situ) PMID:14681479
- Atp6v1g1: (TS22, RNA in situ) PMID:14681479
- Atp6v1h: (TS22, RNA in situ) PMID:14681479
- Atp8a1: (TS28, RT-PCR); (TS22, RNA in situ) PMID:14681479
- Atp9a: (TS28, RT-PCR) PMID:11161784
- Atr: (TS28, knock-in reporter) PMID:24194600
- Atrip: (TS28, knock-in reporter) PMID:24194600
- Atrn: (TS28, knock-in reporter) PMID:24194600
- Aurka: (TS28, knock-in reporter) PMID:24194600
- Aurkaip1: (TS22, RNA in situ) PMID:14681479
- Aurkb: (TS22, RNA in situ) PMID:14681479; (TS28, RT-PCR)
- Auts2: (TS22, RNA in situ) PMID:14681479
- Avp: (TS22, RNA in situ) PMID:14681479
- Avpr1a: (TS28, RT-PCR)
- Avpr1b: (TS28, RT-PCR)
- Axin2: (TS20, RNA in situ) PMID:20122913; (TS15, RNA in situ) PMID:22575959
- Axl (AXL receptor tyrosine kinase): (TS28, knock-in reporter); (TS28, RT-PCR)
- Azgp1: (TS28, RT-PCR)
- Azin2: (TS22, RNA in situ) PMID:14681479
- B130021B11Rik: (TS24, RNA in situ) PMID:19449303
- B3galnt1: (TS22, RNA in situ) PMID:14681479; (TS28, RT-PCR)
- B3galt2: (TS28, RT-PCR); (TS28, knock-in reporter); 1 more
- B3galt5: (TS17, RNA in situ) PMID:12466854
- B3gat3: (TS22, RNA in situ) PMID:14681479
- B3gnt2: (TS28, RT-PCR)
- B3gnt3: (TS28, RT-PCR)
- B3gnt5: (TS22, RNA in situ) PMID:14681479
- B3gnt7: (TS28, knock-in reporter) PMID:24194600
- B4galnt1: (TS22, RNA in situ) PMID:14681479
- B4galt2: (TS22, RNA in situ) PMID:14681479
- B4galt3: (TS22, RNA in situ) PMID:14681479
- B4galt6: (TS22, RNA in situ) PMID:14681479
- B4gat1: (TS28, knock-in reporter) PMID:24194600
- Bacc1: (TS28, knock-in reporter) PMID:24194600
- Bace2: (TS17, RNA in situ) PMID:12466854; (TS28, RT-PCR) PMID:12466854; 1 more
- Bach1: (TS17, RNA in situ) PMID:12466854; (TS28, RT-PCR) PMID:12466854; 2 more
- Bad: (TS28, RT-PCR)
- Bag1: (TS28, RT-PCR)
- Bag3: (TS28, knock-in reporter) PMID:24194600
- Bak1: (TS28, RT-PCR)
- Bambi: (TS22, RNA in situ) PMID:14681479; (TS28, knock-in reporter) PMID:24194600
- Barhl2: (TS17, RNA in situ) PMID:20059953; (TS17, RNA in situ) PMID:24146773; 4 more
- Barx2: (TS19, RNA in situ) PMID:15800003; (TS19, RNA in situ) PMID:20059953; 1 more
- Bax: (TS28, RT-PCR)
- BB283400: (TS28, RT-PCR) PMID:28819115
- Bbs4: (TS28, knock-in reporter) PMID:24194600
- Bbs7: (TS28, knock-in reporter) PMID:24194600
- Bcar1: (TS28, RT-PCR)
- Bcat1: (TS22, RNA in situ) PMID:14681479
- Bcat2: (TS22, RNA in situ) PMID:14681479
- Bckdha: (TS22, RNA in situ) PMID:14681479
- Bckdhb: (TS22, RNA in situ) PMID:14681479
- Bcl2: (TS28, RT-PCR)
- Bcl2l1: (TS28, RT-PCR)
- Bcl2l12: (TS28, knock-in reporter) PMID:24194600
- Bcl2l2: (TS28, RT-PCR)
- Bcl6: (TS28, RT-PCR)
- Bco1: (TS22, RNA in situ) PMID:14681479
- Bcor: (TS28, RT-PCR) PMID:17344103
- Bcs1l: (TS28, knock-in reporter) PMID:24194600
- Bdh1: (TS22, RNA in situ) PMID:14681479
- Bdkrb1: (TS28, RT-PCR)
- Bdnf (brain derived neurotrophic factor): (TS22, RNA in situ) PMID:14681479
- Bdp1: (TS22, RNA in situ) PMID:14681479
- Bex4: (TS28, knock-in reporter) PMID:24194600
- Bex6: (TS28, knock-in reporter) PMID:24194600
- Bfsp1: (TS28, knock-in reporter) PMID:24194600
- Bglap3 (bone gamma-carboxyglutamate protein 3): (TS28, RT-PCR) PMID:31202927
- Bhlhe22: (TS22, RNA in situ) PMID:14681479
- Bhlhe40: (TS28, knock-in reporter) PMID:24194600
- Bhlhe41: (TS15, RNA in situ) PMID:12175508; (TS28, RT-PCR) PMID:12657651
- Bicd1: (TS28, knock-in reporter) PMID:24194600
- Bicdl1: (TS18, RNA in situ) PMID:20360680; (TS15, RNA in situ) PMID:20360680; 1 more
- Bicral: (TS22, RNA in situ) PMID:14681479
- Bid: (TS28, RT-PCR)
- Birc5 (baculoviral IAP repeat-containing 5): (TS22, RNA in situ) PMID:14681479
- Birc7: (TS24, RNA in situ) PMID:26218911
- Bloc1s2: (TS28, knock-in reporter) PMID:24194600
- Bltp1: (TS28, knock-in reporter) PMID:24194600
- Bmi1 (Bmi1 proto-oncogene, polycomb ring finger): (TS22, RNA in situ) PMID:14681479; (TS28, knock-in reporter) PMID:24194600
- Bmp2: (TS21, RNA in situ) PMID:18572160
- Bmp4: (TS17, knock-in reporter) PMID:24052814; (TS21, immunohistochemistry) PMID:14688221; 1 more
- Bmp7: (TS21, RNA in situ) PMID:7490098; (TS24, RNA in situ) PMID:19449303; 4 more
- Bmp8a: (TS28, RT-PCR)
- Bmpr1a: (TS15, RNA in situ) PMID:9851982; (TS18, RNA in situ) PMID:9851982; 2 more
- Bmpr1b: (TS14, RNA in situ) PMID:9851982
- Bnip3l: (TS22, RNA in situ) PMID:14681479
- Boc: (TS28, knock-in reporter) PMID:24194600
- Bola1: (TS28, knock-in reporter) PMID:24194600
- Borcs6 (BLOC-1 related complex subunit 6): (TS28, knock-in reporter) PMID:24194600
- Braf: (TS28, RT-PCR)
- Brca1: (TS28, RT-PCR)
- Brca2: (TS28, RT-PCR)
- Brwd1: (TS28, RT-PCR) PMID:12466854; (TS17, RNA in situ) PMID:12466854; 2 more
- Bsg: (TS28, northern) PMID:9572580
- Btbd1: (TS28, knock-in reporter) PMID:24194600
- Btbd3: (TS28, knock-in reporter) PMID:24194600
- Btf3: (TS22, RNA in situ) PMID:14681479
- Btf3l4: (TS22, RNA in situ) PMID:14681479
- Btg1: (TS17, RNA in situ) PMID:20059953; (TS15, RNA in situ) PMID:20059953; 1 more
- Btg2: (TS28, knock-in reporter) PMID:24194600
- Btg3 (BTG anti-proliferation factor 3): (TS17, RNA in situ) PMID:12466854; (TS22, RNA in situ) PMID:12466854; 2 more
- Bub1 (BUB1, mitotic checkpoint serine/threonine kinase): (TS22, RNA in situ) PMID:14681479
- Bub1b: (TS22, RNA in situ) PMID:14681479
- Bzw2: (TS28, knock-in reporter) PMID:24194600
- C1ql3: (TS28, RT-PCR) PMID:21378161
- C1qtnf5: (TS28, RT-PCR) PMID:17122142; (TS28, western) PMID:17122142; 4 more
- C1qtnf7: (TS28, knock-in reporter) PMID:24194600
- C1qtnf9: (TS28, RT-PCR) PMID:18787108
- C2cd2: (TS28, RT-PCR) PMID:12466854; (TS17, RNA in situ) PMID:12466854; 1 more
- C2cd3: (TS19, knock-in reporter) PMID:34211969
- C9orf72: (TS28, knock-in reporter) PMID:24194600
- Ca1: (TS22, RNA in situ) PMID:14681479
- Ca10: (TS22, RNA in situ) PMID:14681479
- Ca11 (carbonic anhydrase 11): (TS22, RNA in situ) PMID:14681479
- Ca12: (TS22, RNA in situ) PMID:14681479
- Ca14: (TS22, RNA in situ) PMID:14681479
- Ca15: (TS22, RNA in situ) PMID:14681479
- Ca2 (carbonic anhydrase 2): (TS22, RNA in situ) PMID:14681479
- Cab39l: (TS28, knock-in reporter) PMID:24194600
- Cabp4: (TS28, knock-in reporter) PMID:24194600
- Cacna1c: (TS28, RT-PCR)
- Cacna1s: (TS28, knock-in reporter) PMID:24194600; (TS28, RT-PCR) PMID:27914912
- Cacna2d3: (TS28, RT-PCR)
- Cacnb2: (TS28, knock-in reporter) PMID:24194600
- Cacnb3: (TS28, RT-PCR)
- Cacng2: (TS28, knock-in reporter) PMID:24194600
- Cacng3: (TS28, RT-PCR)
- Cacng4: (TS28, RT-PCR)
- Cad: (TS22, RNA in situ) PMID:14681479
- Calb1: (TS28, RT-PCR)
- Calb2: (TS28, RT-PCR); (TS22, RNA in situ) PMID:14681479
- Calcb: (TS22, RNA in situ) PMID:14681479
- Calm1: (TS22, RNA in situ) PMID:14681479
- Calm2 (calmodulin 2): (TS22, RNA in situ) PMID:14681479
- Calm3: (TS22, RNA in situ) PMID:14681479
- Camk2a: (TS28, RT-PCR)
- Camk2b: (TS28, RT-PCR)
- Camk2g: (TS22, RNA in situ) PMID:14681479
- Camk4: (TS28, RT-PCR)
- Camta2: (TS28, knock-in reporter) PMID:24194600
- Capn5: (TS28, RT-PCR)
- Capn7: (TS28, RT-PCR)
- Caprin2 (caprin family member 2): (TS23, northern) PMID:19275872; (TS23, western) PMID:19275872
- Carf (calcium response factor): (TS28, knock-in reporter) PMID:24194600
- Carns1: (TS22, RNA in situ) PMID:14681479
- Cars1: (TS22, RNA in situ) PMID:14681479
- Casc3: (TS28, knock-in reporter) PMID:24194600
- Cask: (TS22, RNA in situ) PMID:14681479
- Caskin1: (TS28, knock-in reporter) PMID:24194600
- Caskin2: (TS28, knock-in reporter) PMID:24194600
- Casp12: (TS28, RT-PCR)
- Casp2 (caspase 2): (TS28, RT-PCR)
- Casp4: (TS28, RT-PCR) PMID:27914912
- Casq2: (TS20, RNA in situ) PMID:31638440
- Casz1: (TS28, knock-in reporter) PMID:24194600; (TS17, RNA in situ) PMID:12351199; 1 more
- Cat (catalase): (TS22, RNA in situ) PMID:14681479
- Cavin1: (TS15, RNA in situ) PMID:20059953
- Cavin2: (TS19, RNA in situ) PMID:20059953
- Cbfa2t2: (TS22, RNA in situ) PMID:14681479
- Cbfb: (TS22, RNA in situ) PMID:14681479
- Cblc: (TS22, RNA in situ) PMID:11162497; (TS21, RT-PCR) PMID:30802441
- Cbr1: (TS17, RNA in situ) PMID:12466854; (TS28, RT-PCR) PMID:12466854; 2 more
- Cbr3: (TS28, RT-PCR) PMID:12466854; (TS17, RNA in situ) PMID:12466854; 1 more
- Cbs: (TS28, RT-PCR) PMID:12466854; (TS17, RNA in situ) PMID:12466854
- Cbx1: (TS22, RNA in situ) PMID:14681479
- Cbx2: (TS19, RNA in situ) PMID:9312051
- Cbx5: (TS22, RNA in situ) PMID:14681479
- Ccdc141: (TS22, RNA in situ) PMID:20956536; (TS24, RNA in situ) PMID:20956536; 2 more
- Ccdc28a (coiled-coil domain containing 28A): (TS28, knock-in reporter) PMID:24194600
- Ccdc88a: (TS19, RNA in situ) PMID:15882442
- Ccdc92: (TS28, knock-in reporter) PMID:24194600
- Cck: (TS28, RT-PCR)
- Ccl26: (TS28, knock-in reporter) PMID:24194600
- Ccl9: (TS28, knock-in reporter) PMID:24194600; (TS28, RT-PCR)
- Ccn1: (TS22, RNA in situ) PMID:14681479
- Ccn2 (cellular communication network factor 2): (TS26, RNA in situ) PMID:12712324
- Ccna2: (TS22, RNA in situ) PMID:14681479; (TS28, RT-PCR)
- Ccnb1: (TS28, RT-PCR)
- Ccnd1: (TS28, RT-PCR)
- Ccnd2: (TS20, RNA in situ) PMID:19449303; (TS28, RT-PCR); 2 more
- Ccnd3: (TS20, RNA in situ) PMID:19449303; (TS24, RNA in situ) PMID:19449303
- Ccndbp1: (TS28, RT-PCR)
- Ccne1: (TS24, RNA in situ) PMID:19449303; (TS20, RNA in situ) PMID:19449303
- Ccng1: (TS28, RT-PCR)
- Ccnl2: (TS22, RNA in situ) PMID:14681479
- Ccr2: (TS28, RT-PCR)
- Ccr5: (TS28, RT-PCR)
- Ccrl2: (TS28, RT-PCR)
- Cct8: (TS22, RNA in situ) PMID:12466854; (TS28, RT-PCR) PMID:12466854; 1 more
- Cd2: (TS28, RT-PCR)
- Cd22: (TS28, RT-PCR)
- Cd247: (TS28, RT-PCR)
- Cd248: (TS28, knock-in reporter) PMID:24194600
- Cd27: (TS28, RT-PCR)
- Cd2bp2 (CD2 cytoplasmic tail binding protein 2): (TS28, western) PMID:26082520; (TS28, RT-PCR) PMID:26082520
- Cd38: (TS28, RT-PCR); (TS22, RNA in situ) PMID:14681479
- Cd4 (CD4 antigen): (TS28, RT-PCR)
- Cd40: (TS28, RT-PCR)
- Cd44: (TS28, RT-PCR)
- Cd47: (TS28, RT-PCR)
- Cd53: (TS28, RT-PCR)
- Cd55 (CD55 molecule, decay accelerating factor for complement): (TS28, RT-PCR)
- Cd7: (TS28, RT-PCR)
- Cd79b: (TS28, RT-PCR)
- Cd81: (TS22, RNA in situ) PMID:14681479
- Cd8a: (TS28, RT-PCR)
- Cd8b1: (TS28, RT-PCR)
- Cda (cytidine deaminase): (TS22, RNA in situ) PMID:14681479
- Cdan1: (TS28, knock-in reporter) PMID:24194600
- Cdc14a: (TS28, knock-in reporter) PMID:24194600; (TS22, RNA in situ) PMID:14681479
- Cdc34: (TS28, knock-in reporter) PMID:24194600
- Cdc42: (TS28, RT-PCR); (TS28, knock-in reporter) PMID:24194600
- Cdc73: (TS28, RT-PCR) PMID:18212049; (TS28, western) PMID:18212049
- Cdca4: (TS21, RNA in situ) PMID:16546331; (TS19, RNA in situ) PMID:16546331
- Cdca5: (TS28, knock-in reporter) PMID:24194600
- Cdca7: (TS22, RNA in situ) PMID:14681479
- Cdh1 (cadherin 1): (TS28, RT-PCR); (TS22, RNA in situ) PMID:14681479
- Cdh10: (TS22, RNA in situ) PMID:14681479
- Cdh11: (TS22, RNA in situ) PMID:14681479
- Cdh13: (TS22, RNA in situ) PMID:14681479
- Cdh18: (TS27, RNase protection) PMID:10328938; (TS28, RNase protection) PMID:10328938
- Cdh2: (TS22, RNA in situ) PMID:14681479
- Cdh20: (TS28, RNase protection) PMID:10433813; (TS22, RNA in situ) PMID:14681479; 2 more
- Cdh23: (TS28, RT-PCR) PMID:11138008
- Cdh3 (cadherin 3): (TS22, RNA in situ) PMID:14681479; (TS24, RNA in situ) PMID:12126948; 1 more
- Cdh4: (TS22, RNA in situ) PMID:14681479; (TS28, knock-in reporter) PMID:24194600
- Cdh5: (TS22, RNA in situ) PMID:14681479
- Cdh6: (TS20, RNA in situ) PMID:9126293; (TS22, RNA in situ) PMID:14681479; 1 more
- Cdh8 (cadherin 8): (TS22, RNA in situ) PMID:14681479
- Cdk1 (cyclin dependent kinase 1): (TS22, RNA in situ) PMID:14681479
- Cdk14: (TS22, RNA in situ) PMID:14681479
- Cdk4: (TS22, RNA in situ) PMID:14681479
- Cdk5: (TS28, RT-PCR); (TS22, RNA in situ) PMID:14681479
- Cdk5r1 (cyclin dependent kinase 5, regulatory subunit 1): (TS22, RNA in situ) PMID:14681479
- Cdk6: (TS28, knock-in reporter) PMID:24194600
- Cdk9: (TS28, knock-in reporter) PMID:24194600
- Cdkl4: (TS28, knock-in reporter) PMID:24194600
- Cdkn1a: (TS28, knock-in reporter) PMID:24194600; (TS25, RT-PCR) PMID:22714890; 3 more
- Cdkn1c (cyclin dependent kinase inhibitor 1C): (TS21, immunohistochemistry) PMID:11677056; (TS22, RNA in situ) PMID:10446277; 4 more
- Cdkn2a: (TS21, knock-in reporter) PMID:19465598
- Cdo1: (TS22, RNA in situ) PMID:14681479
- Cdon: (TS17, RNA in situ) PMID:10974670; (TS15, RNA in situ) PMID:10974670; 1 more
- Cdr1os (cerebellar degeneration related antigen 1, opposite strand): (TS28, RT-PCR) PMID:29887379
- Cds2: (TS25, RNA in situ) PMID:9889000
- Cdx2: (TS28, RT-PCR)
- Cebpz (CCAAT/enhancer binding protein zeta): (TS28, RT-PCR)
- Celf4: (TS28, northern) PMID:12438720; (TS28, RT-PCR) PMID:12438720
- Celsr2: (TS28, RT-PCR)
- Cemip2: (TS22, RNA in situ) PMID:14681479
- Cenpo: (TS28, knock-in reporter) PMID:24194600
- Cenpu: (TS20, RNA in situ) PMID:23724000; (TS27, RNA in situ) PMID:23724000; 2 more
- Cep126: (TS28, knock-in reporter) PMID:24194600
- Cep164: (TS28, knock-in reporter) PMID:24194600
- Cep250: (TS28, RT-PCR)
